# GO0014911 positive regulation of smooth muscle cell migration

Organism: Homo sapiens
Source: miEAA, miRWalk GO mature

microRNAs (58):
hsa-let-7a-5p hsa-miR-1-3p hsa-miR-103a-3p hsa-miR-124-3p hsa-miR-125a-5p hsa-miR-125b-5p hsa-miR-130b-3p hsa-miR-136-5p hsa-miR-143-3p hsa-miR-146b-3p hsa-miR-148a-3p hsa-miR-153-3p hsa-miR-15a-5p hsa-miR-15b-5p hsa-miR-16-5p hsa-miR-17-5p hsa-miR-181a-5p hsa-miR-181b-5p hsa-miR-181c-5p hsa-miR-181d-5p hsa-miR-182-5p hsa-miR-186-5p hsa-miR-192-5p hsa-miR-195-5p hsa-miR-196b-5p
hsa-miR-200b-3p hsa-miR-200c-3p hsa-miR-204-5p hsa-miR-20a-5p hsa-miR-21-5p hsa-miR-215-5p hsa-miR-224-5p hsa-miR-24-2-5p hsa-miR-26b-5p hsa-miR-27a-3p hsa-miR-296-5p hsa-miR-29a-3p hsa-miR-29b-3p hsa-miR-29c-3p hsa-miR-335-5p hsa-miR-34a-5p hsa-miR-34b-3p hsa-miR-34b-5p hsa-miR-34c-5p hsa-miR-365a-3p hsa-miR-375-3p hsa-miR-429 hsa-miR-449a hsa-miR-451a hsa-miR-590-3p
hsa-miR-615-3p hsa-miR-630 hsa-miR-7-5p hsa-miR-877-3p hsa-miR-877-5p hsa-miR-93-5p hsa-miR-96-5p hsa-miR-98-5p
